# voltage-gated potassium channel activity

Organism: Sus scrofa
Source: Gene Ontology annotations
Aspect: molecular function
Evidence codes: IBA biological aspect of ancestor; IEA electronic annotation; ISS sequence or structural similarity

Enables the transmembrane transfer of a potassium ion by a voltage-gated channel. A voltage-gated channel is a channel whose open state is dependent on the voltage across the membrane in which it is embedded.

Genes annotated directly (11):
- KCNB1 (potassium voltage-gated channel subfamily B member 1): enables, IEA; ISS
- KCNE1 (potassium voltage-gated channel subfamily E regulatory subunit 1): contributes to, IEA | enables, IEA
- KCNH2 (potassium voltage-gated channel subfamily H member 2): enables, IEA; ISS
- KCNMA1 (potassium calcium-activated channel subfamily M alpha 1): enables, ISS
- KCNQ1 (potassium voltage-gated channel subfamily Q member 1): enables, IEA; ISS; IBA
- LRRC26 (leucine rich repeat containing 26): enables, IBA; IEA
- LRRC3 (leucine rich repeat containing 3): enables, IBA
- LRRC38 (leucine rich repeat containing 38): enables, IBA
- LRRC3C (leucine rich repeat containing 3C): enables, IBA
- LRRC52 (leucine rich repeat containing 52): enables, IBA; IEA
- LRRC55 (leucine rich repeat containing 55): enables, IBA; IEA

Genes annotated directly: enables, IEA (44):
- PKD2 (polycystin 2, transient receptor potential cation channel)
- KCNV1 (potassium voltage-gated channel modifier subfamily V member 1)
- KCNS3 (potassium voltage-gated channel modifier subfamily S member 3)
- KCNE3 (potassium voltage-gated channel subfamily E regulatory subunit 3)
- KCNG3 (potassium voltage-gated channel modifier subfamily G member 3)
- KCNA1 (potassium voltage-gated channel subfamily A member 1)
- KCNAB2 (potassium voltage-gated channel subfamily A regulatory beta subunit 2)
- KCNF1 (potassium voltage-gated channel modifier subfamily F member 1)
- KCNS1 (potassium voltage-gated channel modifier subfamily S member 1)
- KCNH1 (potassium voltage-gated channel subfamily H member 1)
- KCNG1 (potassium voltage-gated channel modifier subfamily G member 1)
- KCNS2 (potassium voltage-gated channel modifier subfamily S member 2)
- CNGA2 (cyclic nucleotide gated channel subunit alpha 2)
- KCNAB1 (potassium voltage-gated channel subfamily A regulatory beta subunit 1)
- KCNA2 (potassium voltage-gated channel subfamily A member 2)
- TMEM43 (transmembrane protein 43)
- KCNA4 (potassium voltage-gated channel subfamily A member 4)
- KCNA5 (potassium voltage-gated channel subfamily A member 5)
- KCNG2 (potassium voltage-gated channel modifier subfamily G member 2)
- KCNAB3 (potassium voltage-gated channel subfamily A regulatory beta subunit 3)
- KCNV2 (potassium voltage-gated channel modifier subfamily V member 2)
- KCNK9 (potassium two pore domain channel subfamily K member 9)
- SNAP25 (synaptosome associated protein 25)
- CNGA4 (cyclic nucleotide gated channel subunit alpha 4)
- KCNE4 (potassium voltage-gated channel subfamily E regulatory subunit 4)
- KCNC1 (potassium voltage-gated channel subfamily C member 1)
- KCNE5 (potassium voltage-gated channel subfamily E regulatory subunit 5)
- KCNA6 (potassium voltage-gated channel subfamily A member 6)
- KCND2 (potassium voltage-gated channel subfamily D member 2)
- KCNA7 (potassium voltage-gated channel subfamily A member 7)
- KCND1 (potassium voltage-gated channel subfamily D member 1)
- KCNG4 (potassium voltage-gated channel modifier subfamily G member 4)
- KCND3 (potassium voltage-gated channel subfamily D member 3)
- KCNC3 (potassium voltage-gated channel subfamily C member 3)
- KCNQ2 (potassium voltage-gated channel subfamily Q member 2)
- KCNC4 (potassium voltage-gated channel subfamily C member 4)
- KCNH7 (potassium voltage-gated channel subfamily H member 7)
- KCNB2 (potassium voltage-gated channel subfamily B member 2)
- KCNE2 (potassium voltage-gated channel subfamily E regulatory subunit 2)
- KCNA3 (potassium voltage-gated channel subfamily A member 3)
- KCNJ11 (potassium inwardly rectifying channel subfamily J member 11)
- KCNA10 (potassium voltage-gated channel subfamily A member 10)
- KCNC2 (potassium voltage-gated channel subfamily C member 2)
- KCNH6 (potassium voltage-gated channel subfamily H member 6)

Genes annotated directly: enables, IEA; IBA (11):
KCNH4, HCN2, KCNQ4, KCNH3, KCNQ5, KCNQ3, KCNH8, KCNH5, HCN4, HCN1, HCN3

Shown not to apply (1):
- KCNE1 : enables, ISS

Further genes annotated to more specific terms (30):
- KCNK1 (potassium two pore domain channel subfamily K member 1)
- KCNJ13 (potassium inwardly rectifying channel subfamily J member 13)
- KCNK16 (potassium two pore domain channel subfamily K member 16)
- KCNK6 (potassium two pore domain channel subfamily K member 6)
- KCNJ4 (potassium inwardly rectifying channel subfamily J member 4)
- KCNK3 (potassium two pore domain channel subfamily K member 3)
- A0A5G2RAL2
- KCNJ3 (potassium inwardly rectifying channel subfamily J member 3)
- KCNJ1 (potassium inwardly rectifying channel subfamily J member 1)
- F1SSK0
- KCNJ15 (potassium inwardly rectifying channel subfamily J member 15)
- KCNK17 (potassium two pore domain channel subfamily K member 17)
- KCNJ6 (potassium inwardly rectifying channel subfamily J member 6)
- KCNJ8 (potassium inwardly rectifying channel subfamily J member 8)
- KCNK4 (potassium two pore domain channel subfamily K member 4)
- KCNN3 (potassium calcium-activated channel subfamily N member 3)
- KCNK7 (potassium two pore domain channel subfamily K member 7)
- KCNJ10 (potassium inwardly rectifying channel subfamily J member 10)
- KCNJ9 (potassium inwardly rectifying channel subfamily J member 9)
- KCNJ12 (potassium inwardly rectifying channel subfamily J member 12)
- KCNJ2 (potassium inwardly rectifying channel subfamily J member 2)
- KCNK5 (potassium two pore domain channel subfamily K member 5)
- KCNK12 (potassium two pore domain channel subfamily K member 12)
- KCNK10 (potassium two pore domain channel subfamily K member 10)
- SCN2B (sodium voltage-gated channel beta subunit 2)
- KCNJ14 (potassium inwardly rectifying channel subfamily J member 14)
- KCNJ16 (potassium inwardly rectifying channel subfamily J member 16)
- KCNK13 (potassium two pore domain channel subfamily K member 13)
- KCNT2 (potassium sodium-activated channel subfamily T member 2)
- KCNJ5 (potassium inwardly rectifying channel subfamily J member 5)

Identifier: GO:0005249
Synonyms: voltage gated potassium channel activity; voltage-dependent potassium channel activity; voltage-gated potassium ion channel activity; voltage-sensitive potassium channel
Parent terms: is a potassium channel activity; is a voltage-gated monoatomic cation channel activity
Child terms with annotated genes: inward rectifier potassium channel activity (21); delayed rectifier potassium channel activity (20); open rectifier potassium channel activity (1); outward rectifier potassium channel activity (17); voltage-gated potassium channel activity involved in cardiac muscle cell action potential repolarization (10); voltage-gated potassium channel activity involved in SA node cell action potential depolarization (1)
